# RBPJ (recombination signal binding protein for immunoglobulin kappa J region)

Organism: Homo sapiens
Source: ChEA3 tissue library, brain
Content: genes co-expressed with the factor in samples of this tissue

Co-expressed genes (300):
LDHAL6CP, TMEM33, CCND2, ZNF292, TECRL, NHSL1, PARP15, WTAP, ANKRD10, TCF4, ZNF286A, SRSF6, STMN1, HAT1, CSNK1A1, C6orf62, MORF4L1, NFIA, SYNE2, SOX4, ADH4, ARID2, EIF4E, RP11-572P18.1, SRSF3,
TCF12, THOC2, RP11-153M7.3, SNRPGP10, CAPZA1, ETNK1, ADNP, SLC5A1, PPIP5K2, DCLRE1C, DDX5, CHD9, RDH16, ACSM2B, PHIP, IGDCC4, PPP1CB, HTN1, POTEC, DELEC1, MRPL42, NFIB, CNOT9, POGZ, CALM2,
ZPBP2, KAT6B, MCOLN3, SLC35F1, SRGAP2C, MARCHF7, CASP2, RANBP17, H3-3B, EFCAB3, LINC02898, ARF6, LCLAT1, NBPF14, RP4-635E18.9, ALPK1, THUMPD1, C1orf56, CEP95, SOX9, TCF23, AP002962.1, CYSLTR1, MPPED2, ACSM2A,
ORC4, MTPAP, DPYSL2, KLHL28, SLC22A25, BNIP3L, PAPOLA, SRGAP2B, PUS7L, FAM110B, TEX35, MIER1, TOB1, PPP6R3, GGNBP1, HTRA4, AMD1P4, C3orf70, MMS22L, PAFAH1B2, CTD-2554C21.2, RP11-749H20.3, KIR3DX1, TRAPPC3L, MAP3K1,
UBA6, HBP1, PTEN, TPH2, RP11-460G11.2, GALR1, FOXG1, OPHN1, TLK1, SRSF10, ALG10B, ZNF644, RP1-76C18.1, SAR1B, C18orf54, POLR2B, MAPK1IP1L, REV3L, TMEM209, CTCFL, CBX5, REXO1L1P, ZNF518B, SKIL, MDM4,
NUP107, AEBP2, RP11-268I9.1, ASB4, SAR1A, EPPIN, EYS, HTN3, MCTP2, BAZ2B, PCMTD2, TSC22D2, PRKD3, USP3, TIGD1, RPL7, RO60, ZNF638, CFAP69, GLCCI1, ZNF286B, ZNF451, CDK6, AASS, NXNL2,
BNIP2, AKR1B15, SSR1, MTF2, ANKRD20A19P, RND3, FAM76A, TP53INP1, DCP2, BROX, DCAF13, PTPRZ1, SREK1, SMG1P4, FAM111A, LDHB, PRDM14, CHP1, ZC3H11D, NDC80, REST, GNAI3, RP11-673C5.1, RRM1, ATP5F1AP10,
SUCLG2P4, SPATA6L, UBE2G1, SFT2D2, INO80D, BZW1, DYNAP, ZNF22, ARHGAP15, TBL1XR1, MARCKS, CREB5, NUP43, CHP2, PUM2, SEC22B, TRA2A, EYA3, C9orf72, ASCC1, TRIM26, COLEC11, IAH1, PCDHA4, MORC4,
AKAP13, ZNF621, TMEM236, PDE6A, STT3A, TIA1, LSM12, CYSLTR2, BEST3, PGM3, LCOR, NAA25, RBBP6, ACVR2A, WEE1, SLFN12L, ABCC9, MOB1A, IFT81, EIF3E, SHISAL2A, ASTN2, ZBTB43, RP11-307A17.2, ANGPTL1,
FANCL, ATP10B, MRPL50, DMRTA2, SDCBP, HIF1A, TUBA1A, ZNF518A, ESF1, COPB1, POU5F2, OCLN, OPN1SW, GEN1, ZDHHC15, CRB1, THRAP3, SALL3, PRIM1, CHD1, WSB1, PDS5B, NUDT19, XRRA1, FBXO48,
ITGB8, TOR1AIP2, TMEM154, SF3B1, ERVMER34-1, PPP2R5E, PCMTD1, VPS25, SLC39A9, VTA1, MAP1B, NPAP1, IQCF3, ARID4A, RP11-526A4.1, C4orf36, GCSAML, PATE4, GSG1, TPTE2P2, F2RL3, BCL11A, SULT1C5P, CASP14, CEP162,
TMEM41B, KDM5A, MMADHC, SMC3, CTC-359D24.3, ABCA1, WDR36, TGIF1, CACUL1, RP11-515E23.1, SARNP, ZFX, PSMC6, ZFHX4, CKS2, KCNE4, NIBAN3, RIMKLB, IYD, PFN2, GLYATL1, ZBTB10, PGGT1B, NUSAP1, RP11-386I23.1
